Organism: Homo sapiens
Source: Harmonizome dataset GeneRIF Biological Term Annotations
Set type: biological term
Association: gene-biological term associations from literature-supported statements describing functions of genes
Measurement: association by literature curation

Genes (272):
ABCA4 ACAD9 ACKR1 ANO1 APP ARHGEF10 ASB15 ASPSCR1 ASXL2 ATP1A1 ATP1B1 ATRX B2M BACE1 BAG6 BAZ2A BCHE BCL11A BCR BGLAP BMI1 BPI BRAF CAB39 CACNA1A
CASK CCDC122 CD19 CD28 CD40LG CD5 CD99 CDC34 CDH23 CDKL5 CDKN2A CELF4 CFTR CLCN1 CLDN16 CLEC4E CNBP COL27A1 COL6A1 COL6A2 CR1 CRIPTO CRTC1 CRYAA CRYBG1
CRYBG2 CST5 CYBA CYBB DAB1 DERL1 DES DGCR6 DLG4 DMD DNM2 DRD2 DUSP1 EFCAB14 EGLN1 EHD1 ERBB2 ERP29 ESR1 EVA1C F11R F5 F8 FBXO17 FGG
FLNA FOXP2 G6PD GABPB1 GAK GANAB GARIN1A GBA1 GIGYF1 GLRX3 GNAS GOLGA8F GPBP1 GPX7 GSTA1 GSTA2 GTF2I GZMH GZMK H19 HDC HLA-DRB1 HLA-DRB3 HLA-G HNF4A
HNRNPR HOXD13 HPRT1 HRAS HTT IDH1 IFNG IKBKG IL18 IL21 IRAK4 IRGM JAK2 KCNA1 KCNA3 KCNIP2 KCNIP3 KCNIP4 KCNJ2 KDM2B KLF6 KLK2 KLK3 KMT2A KMT5C
KPNA2 KRAS KRT5 LGALS1 LMNA LOC389607 MAD2L1 MAGT1 MAML2 MARK3 MCTP1 MCTP2 MICALL1 MID1 MIR122 MLH1 MPC1 MPDZ MPZ MS4A1 MSH2 MSH5 MT-TK MTMR2 NCS1
NEK2 NFKB1 NLRC5 NOTCH1 NPHP4 NPM1 NR0B1 NR5A1 NRL OCRL ORAI1 ORM2 OSBPL8 PAPSS1 PAPSS2 PARS2 PARVA PAX6 PC PCA3 PCBP2 PCDH11Y PCDH17 PCGF2 PCID2
PCYOX1 PDIA2 PEX16 PHF5A PIK3CB PIK3R1 PIM1 PIPSL PITPNA PLA2G6 PLN PLP1 PMM2 POLR2A POLR2B POR PPARA PRDM9 PRF1 PRKCD PRKG1 PRKN PRNP PRPH2 PRR11
PRTN3 PRX PTPN11 PTPRC PXN QSOX1 RAD51 RASGRP1 RBFOX1 RBP1 RDH5 RECQL4 RHO ROR2 ROS1 RPS19BP1 RPS6KA3 RPS6KA6 RRAD RS1 RUNX1 RYK SACS SAG SAP30
SCN4A SERINC5 SERPINA10 SH3D19 SIGLEC10 SIRT1 SLC26A4 SLC2A7 SLC34A3 SLC4A1 SMARCA4 SNCA SOS1 SPRED1 SRRT SSRP1 STARD7 STIM1 STK11 STRADA SULT4A1 SYTL2 TBP TFAP2A TFE3
TFRC TGFBI TGM1 TLR7 TMC6 TMC8 TMEM129 TNNT2 TOMM40 TP53 TP63 TSHR TYMS UBA1 UBE3B UGT2B4 URM1 VLDLR WAS WRN WT1 YARS2

Gene set: unusual
